# neurodegenerative disease

Organism: Rattus norvegicus
Source: Rat Genome Database disease ontology annotations
Further genes annotated only to more specific terms: 2382
Evidence codes: IEP expression pattern; IMP mutant phenotype; ISO sequence orthology; ISS sequence or structural similarity

A central nervous system disease that results in the progressive deterioration of function or structure of neurons.

Genes annotated directly (63):
- Ftl1 (ferritin light chain 1): ISO PMID:15099026; ISO from CTD PMID:15964507; ISO PMID:19519778
- Gria3 (glutamate ionotropic receptor AMPA type subunit 3): ISO from ClinVar PMID:25741868
- Gdnf (glial cell derived neurotrophic factor): ISO from CTD PMID:11592846
- Fth1 (ferritin heavy chain 1): ISO from CTD PMID:15964507
- Selenop (selenoprotein P): ISO from CTD PMID:15964507
- Sptan1 (spectrin, alpha, non-erythrocytic 1): ISO from CTD PMID:25015659
- Sirt1 (sirtuin 1): ISO from CTD PMID:17581637
- Fus (Fus RNA binding protein): ISO PMID:21908872
- Mgst1 (microsomal glutathione S-transferase 1): ISO from CTD PMID:15964507
- Agpat3 (1-acylglycerol-3-phosphate O-acyltransferase 3): ISO from CTD PMID:15964507
- Gc (vitamin D binding protein): ISO PMID:19000909
- Dctn1 (dynactin subunit 1): ISO PMID:18364389
- Tardbp (TAR DNA binding protein): ISO from CTD PMID:33479441
- Gsto1 (glutathione S-transferase omega 1): ISO from CTD PMID:15964507
- Ido1 (indoleamine 2,3-dioxygenase 1): ISO from CTD PMID:16365156
- Clec16a (C-type lectin domain containing 16A): ISS from MouseDO
- Vim (vimentin): ISO from CTD PMID:16831193
- Hcrt (hypocretin neuropeptide precursor): ISO from CTD PMID:23246865
- Adnp (activity-dependent neuroprotector homeobox): ISO PMID:10037502
- Gstm5l (glutathione S-transferase, mu 5-like): ISO from CTD PMID:15964507
- Gstm1 (glutathione S-transferase mu 1): ISO from CTD PMID:15964507
- Snca (synuclein alpha): ISO from CTD PMID:17296847
- Cat (catalase): treatment, IEP PMID:26208597
- Ireb2 (iron responsive element binding protein 2): ISO PMID:18685102
- Epo (erythropoietin): ISO from CTD PMID:15816862 | susceptibility, ISO PMID:16339796
- Apod (apolipoprotein D): ISO from CTD PMID:18458334
- Atxn1 (ataxin 1): ISO from CTD PMID:28182653
- App (amyloid beta precursor protein): ISO from CTD PMID:16122394
- Atg7 (autophagy related 7): IEP PMID:26208597
- Gm2a (ganglioside GM2 activator): ISO from ClinVar PMID:25558065
- Gsr (glutathione-disulfide reductase): ISO from CTD PMID:15964507
- Kynu (kynureninase): ISO from CTD PMID:16365156
- Il6 (interleukin 6): ISO from CTD PMID:12836160
- Hspa4 (heat shock protein family A (Hsp70) member 4): ISO PMID:18601936
- Nr1h2 (nuclear receptor subfamily 1, group H, member 2): ISO PMID:20467332
- Cebpb (CCAAT/enhancer binding protein beta): IEP PMID:27769255
- Nqo1 (NAD(P)H quinone dehydrogenase 1): treatment, IEP PMID:28620296
- Tbcd (tubulin folding cofactor D): ISO from CTD PMID:27666370
- Mapt (microtubule-associated protein tau): ISO from CTD PMID:9789048
- Hpdl (4-hydroxyphenylpyruvate dioxygenase-like): ISS from MouseDO
- Pkd2 (polycystin 2, transient receptor potential cation channel): ISO from CTD PMID:25013951
- Lrrk2 (leucine-rich repeat kinase 2): IMP PMID:24927544
- Pank2 (pantothenate kinase 2): ISO from CTD PMID:16450344
- Pla2g6 (phospholipase A2 group VI): ISO PMID:24919816
- Serpina1 (serpin family A member 1): ISO from CTD PMID:17659342
- Aplp2 (amyloid beta precursor like protein 2): IEP PMID:12372026
- Mri1 (methylthioribose-1-phosphate isomerase 1): ISO from ClinVar PMID:25741868
- Pde8b (phosphodiesterase 8B): ISO from CTD PMID:20085714
- Rgn (regucalcin): ISO PMID:19437547
- C3 (complement C3): IEP PMID:27769255
- Cryab (crystallin, alpha B): ISO from CTD PMID:15964507
- Ttc19 (tetratricopeptide repeat domain 19): ISO from CTD PMID:21278747
- Sod2 (superoxide dismutase 2): ISO from CTD PMID:10942521
- Psen1 (presenilin 1): ISO from CTD PMID:23541064
- Itpr1 (inositol 1,4,5-trisphosphate receptor, type 1): onset, ISO PMID:20219645
- Got2 (glutamic-oxaloacetic transaminase 2): IEP PMID:26631339
- Ngfr (nerve growth factor receptor): ISO from CTD PMID:12097334
- Ngf (nerve growth factor): ISO from CTD PMID:24244623
- Aimp1 (aminoacyl tRNA synthetase complex-interacting multifunctional protein 1): IEP PMID:12429238
- Gpx3 (glutathione peroxidase 3): ISO from CTD PMID:15964507
- Gstm2 (glutathione S-transferase mu 2): ISO from CTD PMID:15964507
- Hmox1 (heme oxygenase 1): ISO from CTD PMID:10942521
- Gstm4 (glutathione S-transferase mu 4): ISO from CTD PMID:15964507

Identifier: DOID:1289
Synonyms: central nervous system degenerative diseases; degenerative disease; Degenerative Neurologic Disease; degenerative neurologic diseases; Degenerative Neurologic Disorder; degenerative neurologic disorders
Parent terms: is a central nervous system disease; is a nervous system disease
Child terms with annotated genes: aceruloplasminemia (2); synucleinopathy (305); hereditary ataxia (323); pontocerebellar hypoplasia (28); stress-induced childhood-onset neurodegeneration with variable ataxia and seizures (1); childhood-onset neurodegeneration with brain atrophy (1); early-childhood-onset neurodegeneration with retinitis pigmentosa, sensorineural hearing loss, and demyelinating peripheral neuropathy (1); X-linked female-restricted neurodegenerative disorder with Parkinsonism and cognitive impairment (1); PEHO syndrome (3); neuronal intranuclear inclusion disease (1); neurodevelopmental disorder with regression, abnormal movements, loss of speech, and seizures (1); neurodegeneration with ataxia, dystonia, and gaze palsy, childhood-onset (2); agenesis of the corpus callosum with peripheral neuropathy (2); Huntington's disease-like 2 (1); neurodegeneration with brain iron accumulation (21); secondary Parkinson disease (18); olivopontocerebellar atrophy (20); motor neuron disease (320); demyelinating disease (378); multiple system atrophy (36); prion disease (53); tauopathy (480); Childhood-Onset Neurodegeneration with Cerebellar Atrophy (1); NEURODEGENERATION, CHILDHOOD-ONSET, WITH PROGRESSIVE MICROCEPHALY (1); NEURODEGENERATION, INFANTILE-ONSET, BIOTIN-RESPONSIVE (1); Nervous System Heredodegenerative Disorders (1218); Childhood-onset Neurodegeneration with Ataxia, Tremor, Optic Atrophy, and Cognitive Decline (1); LEUKOENCEPHALOPATHY, DEVELOPMENTAL DELAY, AND EPISODIC NEUROLOGIC REGRESSION SYNDROME (1); Nervous System Paraneoplastic Syndromes (24); TDP-43 Proteinopathies (270); NEURODEGENERATION, CHILDHOOD-ONSET, WITH CEREBELLAR ATAXIA AND COGNITIVE DECLINE (1); Idiopathic Basal Ganglia Calcification 6 (1); BRAIN ABNORMALITIES, NEURODEGENERATION, AND DYSOSTEOSCLEROSIS (1); SEIZURES, EARLY-ONSET, WITH NEURODEGENERATION AND BRAIN CALCIFICATIONS (1); Subacute Combined Degeneration (2); Recurrent Metabolic Crises with Variable Encephalomyopathic Features and Neurologic Regression (2); Idiopathic Basal Ganglia Calcification 7 (1); Idiopathic Basal Ganglia Calcification 1 (8); Neurodegeneration with Ataxia and Late-Onset Optic Atrophy (1); NEURODEGENERATION, CHILDHOOD-ONSET, WITH MULTISYSTEM INVOLVEMENT DUE TO MITOCHONDRIAL DYSFUNCTION (1); NEURODEGENERATION AND SEIZURES DUE TO COPPER TRANSPORT DEFECT (1); FINCA Syndrome (1); NEURODEGENERATION WITH DEVELOPMENTAL DELAY, EARLY RESPIRATORY FAILURE, MYOCLONIC SEIZURES, AND BRAIN ABNORMALITIES (1); NEURODEGENERATION, EARLY-ONSET, WITH CHOREOATHETOID MOVEMENTS AND MICROCYTIC ANEMIA (1); NEURODEGENERATION, INFANTILE-ONSET, WITH OPTIC ATROPHY AND BRAIN ABNORMALITIES (1); primary cerebellar degeneration (338); eye degenerative disease (571)
